actin filament depolymerization
Drosophila melanogaster, Gene Ontology annotations

Disassembly of actin filaments by the removal of actin monomers from a filament.

Identifier: GO:0030042
Synonyms: actin depolymerization
Parent terms: is a actin polymerization or depolymerization; is a protein depolymerization
Aspect: biological process
Evidence codes: IBA biological aspect of ancestor; IDA direct assay; IEA electronic annotation; IGI genetic interaction; IMP mutant phenotype

Genes annotated directly (6):
- flr (flare): involved in, IMP PMID:17565945; IBA
- Mical (Molecule interacting with CasL): involved in, IDA PMID:20148037; IDA PMID:22116028; IMP PMID:22116028; IDA PMID:24212093; 1 more
- CG6873 (uncharacterized protein): involved in, IEA; IBA
- tsr (twinstar): involved in, IMP PMID:21205790; IEA; IBA
- psidin (phagocyte signaling impaired): involved in, IGI with tsr PMID:23152593
- twf (twinfilin): involved in, IDA PMID:11724820; IBA
